# SJ000294102

Organism: Homo sapiens
Source: DGIdb

Targets (9):
- ATXN2 (ataxin 2): DTC
- EHMT2 (euchromatic histone lysine methyltransferase 2): DTC
- GLP1R (glucagon like peptide 1 receptor): DTC
- HPGD (15-hydroxyprostaglandin dehydrogenase): DTC
- HTT (huntingtin): DTC
- IDH1 (isocitrate dehydrogenase (NADP(+)) 1): DTC
- MAPT (microtubule associated protein tau): DTC
- SMAD3 (SMAD family member 3): DTC
- TSHR (thyroid stimulating hormone receptor): DTC
